# polar body extrusion after meiotic divisions

Organism: Bos taurus
Source: Gene Ontology annotations
Aspect: biological process
Evidence codes: IEA electronic annotation; IMP mutant phenotype

The cell cycle process in which two small cells are generated, as byproducts destined to degenerate, as a result of the first and second meiotic divisions of a primary oocyte during its development to a mature ovum. One polar body is formed in the first division of meiosis and the other in the second division; at each division, the cytoplasm divides unequally, so that the polar body is of much smaller size than the developing oocyte. At the second division in which a polar body is formed, the polar body and the developing oocyte each contain a haploid set of chromosomes.

Genes annotated directly (3):
- ROCK1 (Rho associated coiled-coil containing protein kinase 1): involved in, IMP PMID:26175189
- SPIRE2 (spire type actin nucleation factor 2): involved in, IEA
- WASHC5 (WASH complex subunit 5): involved in, IEA

Identifier: GO:0040038
Parent terms: is a meiotic cytokinesis; part of female meiotic nuclear division
